# ribonucleoprotein complex binding

Organism: Arabidopsis thaliana
Source: Gene Ontology annotations
Aspect: molecular function
Evidence codes: IBA biological aspect of ancestor; IEA electronic annotation

Binding to a complex of RNA and protein.

Genes annotated directly (3):
- AT2G40360 (Transducin/WD40 repeat-like superfamily protein): enables, IEA
- AT5G14520 (pescadillo-like protein): enables, IEA
- AT5G15550 (Transducin/WD40 repeat-like superfamily protein): enables, IEA

Genes annotated directly: enables, IBA (4):
AT1G01100 AT4G00810 AT5G24510 AT5G47700

Further genes annotated to more specific terms (72):
TOC159, AT5G63190, AT5G48350, FZF, AT1G30580, eIF6B, ATARCA, DER2.1, AT1G73180, RACK1C_AT, AT5G58410, FBR12, RACK1B_AT, AT5G06110, CDC48C, EIF2 ALPHA, emb1441, AT1G22730, smB, AT1G67680, AT2G16940, ABCE1, AT5G55220, AT5G61970, DER1,
AT1G67620, AT3G48390, NMD3, DER2.2, EIF3K, AT3G46610, maMYB, AT2G47090, AT5G46420, AT1G71430, AT4G34730, AT5G06450, AT3G12930, AT1G67650, ELF5A-1, LETM2, AT5G08650, CPFTSY, SGS3, AT1G60770, ELF5A-3, AT2G34250, AT1G08410, AT4G31420, AT3G22980,
AT3G62240, RRF, AT5G66470, eIF6A, PNM1, LOS1, AT1G78720, RBL15, ECIP1, ABCE2, AT5G39900, AT3G49725, AT1G30960, AT1G56050, STIPL1, AT3G11770, LETM1, AT5G44500, AT4G30600, AT2G40290, AT3G11450, AT3G12915

Identifier: GO:0043021
Synonyms: protein-RNA complex binding; ribonucleoprotein binding; RNP binding
Parent terms: is a protein-containing complex binding
Child terms with annotated genes: signal recognition particle binding (7); snoRNP binding (1); ribosome binding (53); snRNP binding (4); RISC complex binding (4); preribosome binding (3)
